# SCMH1 (Scm polycomb group protein homolog 1)

Organism: Homo sapiens
Source: ChEA3 tissue library, circulatory
Content: genes co-expressed with the factor in samples of this tissue

Co-expressed genes (300):
RERE, MRTFA, ZNF592, KANSL3, TNRC18, DVL3, BAHCC1, GPHN, ARHGEF17, MAP4, SRF, MADD, MAST2, BCL9L, MAML1, DCAF5, PACS1, IKZF4, ACAD10, PHKA2, LIMS2, UNK, NAA60, FAM193B, ULK1,
RAI1, SMG6, ILRUN, SUGP2, NCOA6, MLLT1, PAN2, RP11-384K6.6, BBS1, KSR1, BCORL1, PI4KA, CREBBP, CUX1, BLTP3A, PRRC2B, BCL9, TCF7L1, ZER1, CASTOR3P, FHIP2B, ZMIZ1, AGAP1, MLLT6, DNAJB5,
DELE1, SREBF1, RP4-816N1.8, ZSWIM8, WDTC1, ZFPM2, SRRM2, BSDC1, EPN2, PLXNB1, RGP1, NPIPA1, MECP2, FNDC5, CTIF, SRCAP, UBE4B, MNT, EPS15L1, SLC6A8, RP11-206L10.2, NFE2L1, ZNF532, NCKAP5L, ADAMTS10,
TBC1D17, ASXL1, DCAF8, CTDSP2, SIX5, PHF21A, GTF2IRD1, SKI, MLXIP, ZNF609, ZNF687, ATN1, SREBF2, VANGL2, MAP2K5, METTL25B, SH3PXD2A, TRIM62, SETD1B, NECAB3, PHF12, SIDT2, SPEN, SEPTIN4, WDR59,
ZHX2, GPRC5B, BAZ2A, CC2D1A, SNX1, INPPL1, KRT8P23, LENG8, PCDHGA3, MEF2D, MAPK8IP3, KMT2D, RUSC2, GABBR1, FOXO4, FHL3, CUEDC1, SAMD4B, ALAD, C3, CPSF7, CRY2, UBALD1, WASH2P, KRABD3,
PCED1B, CCDC92, CBX7, RXRB, CRTC3, TMEM94, BCL3, ZFP41, CAMTA2, NLGN2, C1RL, COLQ, CNOT12, HDAC7, SORBS3, FOXP4, SALL2, TGFB1I1, TPCN1, FAM193A, SETD5, CORO6, MZF1, TESK1, ABTB1,
TNK2, AGAP6, CRAMP1, SMG9, LRP4, MED25, ZNF862, PALLD, VWA1, SLC35E2B, SSPOP, STRADA, PHF8, RP13-33H18.1, ZNF629, IL4R, MARK4, STK36, ZNF219, PDK2, EFNB3, SLC25A23, HGSNAT, SPPL2B, FOXJ2,
IFT27, PRPF40B, CCNL2, SEC16A, TBC1D25, GAB2, NPAS2, KMT2B, PI4KAP2, ANKRD11, NCKIPSD, PDLIM7, TAB1, GSE1, PRRC2A, CICP14, POM121, ZNF76, TOM1, CTDSP1, ARHGEF19, GTPBP2, TNS2, PLEKHG2, RP11-949J7.8,
NPAS4, VEGFB, EZH1, MGRN1, PTPN21, SYMPK, NATD1, PPP1R12C, SIK2, SYNPO, TM9SF4, ZBTB4, EP400, POM121C, SUFU, TOM1L2, ZFAND3, SYNGAP1, KDM4B, NID1, RP11-274B21.3, FHOD3, NDST1, EP300, GOLGA2P7,
ABHD4, H6PD, ZMYM3, TEF, USP21, ZNF318, LTBP3, CSNK1D, CD101, SH2B1, AC093838.4, ADHFE1, PIAS3, MARK2, CNOT6LP1, GALNS, GLIS2, NRBP2, LL0XNC01-240C2.1, CRMP1, MSL1, TPM1, ZNF251, CCDC97, DENND2B,
PER1, ZNF827, RP11-514P8.6, MVB12B, RIN3, ZNF446, AP2A2, COQ8B, CLCN6, GNMT, SYTL5, CRTC1, GPATCH8, SSH3, FAM168A, EIF4ENIF1, CLSTN3, CDC42EP4, TSSK3, UNKL, COL16A1, CSDC2, MAPK7, VPS39, FLRT1,
SDC3, CIC, GLI1, CLIP3, NR1D1, STAG3L1, TMEM132A, ADCY6, ATG13, MAPKAPK2, TECPR2, TULP3, INPP5J, KIAA0319L, ARNT, RP11-106M3.2, GNAS, TFE3, ARHGAP35, SIRT3, TMEM8B, TNS3, CTC-281F24.5, RP11-274B21.4, SLC35A4
